# Anterior hypopituitarism

Organism: Homo sapiens
Source: Enrichr library DisGeNET
Set type: genes associated with a disease
Resource: https://www.disgenet.org

Genes (28):
FLRT3, WDR11, KISS1R, IL17RD, CHD7, PROK2, MT-TL1, FGF8, AIP, RRM2B, SPRY4, SEMA3E, ANOS1, PROKR2, MT-ATP8, HS6ST1, HESX1, FGFR1, DUSP6, CCDC141, PROP1, NSMF, FEZF1, TACR3, FGF17,
SOX10, SEMA3A, GPR101
